Acquired hypothyroidism
Homo sapiens, DisGeNET, all sources

UMLS: C0700502
Class: Disease or Syndrome

Score below 0.1, mostly text-mined (13):
- FSHR (follicle stimulating hormone receptor)
- NKX2-1 (NK2 homeobox 1)
- TPO (thyroid peroxidase)
- TSHR (thyroid stimulating hormone receptor)
- HT (Hashimoto thyroiditis)
- CTLA4 (cytotoxic T-lymphocyte associated protein 4)
- GH1 (growth hormone 1)
- GNAS (GNAS complex locus)
- SLC26A4 (solute carrier family 26 member 4)
- PSMB9 (proteasome 20S subunit beta 9)
- BRD2 (bromodomain containing 2)
- VEGFA (vascular endothelial growth factor A)
- SLCO1C1 (solute carrier organic anion transporter family member 1C1)
